GO term: embryonic nail plate morphogenesis
Species: Mus musculus
Database: Gene Ontology annotations
Description: The process, occurring in the embryo, by which the anatomical structures of a nail plate are generated and organized. The nail plate is the hard and translucent portion of the nail, composed of keratin, and serves to protect the tips of digits.
Identifier: GO:0035880
Parent terms: is a embryonic morphogenesis; part of nail development; part of embryonic digit morphogenesis
Aspect: biological process
Evidence codes: IEA electronic annotation; IGI genetic interaction; IMP mutant phenotype; ISO sequence orthology

Genes annotated directly (4):
- Fzd6 (frizzled class receptor 6): acts upstream of or within, IMP PMID:23439395
- Msx1 (msh homeobox 1): acts upstream of or within, IGI with Msx2 PMID:21465616 | involved in, IMP PMID:11369996; IEA; ISO
- Msx2 (msh homeobox 2): acts upstream of or within, IGI with Msx1 (results in morphogenesis of forelimb) PMID:21465616; IGI with Msx1 (results in morphogenesis of hindlimb) PMID:21465616; IGI with Msx1 (results in morphogenesis of nail) PMID:21465616 | involved in, IEA
- Prickle1 (prickle planar cell polarity protein 1): involved in, IMP PMID:23913870
